Organism: Homo sapiens
Source: Harmonizome dataset GO Biological Process Annotations 2025
Set type: biological process
Association: gene-biological process associations from curated gene annotations
Measurement: association by literature curation

Genes (8):
LPCAT2, CHPT1, PLA2G4A, PLA2G4C, PAFAH1B1, PLA2G10, PLA2G6, PLA2G7

Set: platelet activating factor metabolic process
The chemical reactions and pathways involving platelet activating factor, 1-O-alkyl-2-acetyl-sn-glycerol 3-phosphocholine, where alkyl = hexadecyl or octadecyl. Platelet activating factor is an inflammatory mediator released from a variety of cells in response to various stimuli. (Gene Ontology, GO_0046469)
Link: http://amigo.geneontology.org/amigo/term/GO:0046469
